Organism: Homo sapiens
Source: Gene Ontology annotations
Aspect: biological process
Evidence codes: IBA biological aspect of ancestor; IDA direct assay; IEA electronic annotation; IMP mutant phenotype

Genes annotated directly (7):
- SHMT2 (serine hydroxymethyltransferase 2): involved in, IDA PMID:11516159; IDA PMID:29180469; IDA PMID:29364879; IDA PMID:29452640; 2 more
- SHMT1 (serine hydroxymethyltransferase 1): involved in, IDA PMID:38996576; IEA
- GNMT (glycine N-methyltransferase): involved in, IBA
- ALDH1L2 (aldehyde dehydrogenase 1 family member L2): involved in, IEA
- ALDH1L1 (aldehyde dehydrogenase 1 family member L1): involved in, IEA
- SFXN3 (sideroflexin 3): acts upstream of, IDA PMID:30442778
- SFXN1 (sideroflexin 1): acts upstream of, IDA PMID:30442778

Further genes annotated to more specific terms (7):
- MTHFD2L (methylenetetrahydrofolate dehydrogenase (NADP+ dependent) 2 like)
- MTHFD2 (methylenetetrahydrofolate dehydrogenase (NADP+ dependent) 2, methenyltetrahydrofolate cyclohydrolase)
- MTHFR (methylenetetrahydrofolate reductase)
- TYMS (thymidylate synthetase)
- MTHFD1 (methylenetetrahydrofolate dehydrogenase, cyclohydrolase and formyltetrahydrofolate synthetase 1)
- MTHFS (methenyltetrahydrofolate synthetase)
- MTHFD1L (methylenetetrahydrofolate dehydrogenase (NADP+ dependent) 1 like)

GO term: one-carbon metabolic process
The chemical reactions and pathways involving the transfer of one-carbon units in various oxidation states.
Identifier: GO:0006730
Synonyms: one carbon metabolic process; one carbon metabolism; one-carbon metabolism; one-carbon transfer metabolic process; one-carbon transfer metabolism
Parent terms: is a small molecule metabolic process
Child terms with annotated genes: tetrahydrofolate interconversion (10)
